# EXOC8

Organism: Homo sapiens
Source: Harmonizome dataset Pathway Commons Protein-Protein Interactions
Set type: interacting protein
Association: protein-protein associations from low-throughput or high-throughput protein-protein interaction data
Measurement: association by data aggregation

exocyst complex component 8.  (NCBI Entrez Gene Database, 149371)

Genes (734):
ABI1, ABR, ABRAXAS1, ABRAXAS2, ACAP2, ACOT11, ACSF2, ACTN4, ADAM10, ADRM1, AGK, AHNAK, AIDA, AKT1S1, ANAPC7, ANKFY1, ANKRD11, ANXA1, ANXA11, ANXA2, ANXA3, ANXA4, ANXA5, ANXA6, ANXA7,
ANXA9, AP1G1, AP1M2, AP1S1, AP2A1, AP2A2, AP2B1, AP2M1, AP3B1, AP3D1, AP3M1, AP3S1, APPL2, ARAF, ARAP1, ARAP3, ARCN1, ARF1, ARF4, ARF6, ARFGEF1, ARFGEF2, ARFRP1, ARHGAP1, ARHGAP17,
ARHGAP18, ARHGAP35, ARHGAP8, ARHGEF1, ARHGEF10L, ARHGEF2, ARHGEF26, ARL1, ARL15, ARL2, ARL5A, ARL6IP1, ARL8A, ARL8B, ASAH1, ASPSCR1, ATG14, ATG3, ATG5, ATG7, ATM, ATP5PO, ATP6V0C, ATP6V0D1, ATP6V1A,
ATP6V1B2, ATP6V1C1, ATP6V1C2, ATP6V1D, ATP6V1E1, ATP6V1G1, ATP6V1H, ATR, BABAM1, BABAM2, BAG6, BAIAP2, BAZ1A, BAZ1B, BCAP29, BCAP31, BCCIP, BECN1, BET1, BIN1, BLOC1S1, BLOC1S2, BLOC1S4, BLOC1S5, BLOC1S6,
BNIP1, BRCC3, C2CD5, CAB39, CACYBP, CADPS2, CALM1, CALR, CAND1, CANX, CASK, CCDC50, CCDC85B, CCND1, CDC23, CDC42, CDC42BPB, CDC42BPG, CDC42SE2, CDC5L, CDIPT, CDK1, CDK11A, CDK4, CDK5,
CENPV, CFL1, CHD3, CHD4, CHEK1, CHMP1A, CHMP1B, CHMP2A, CHMP5, CHMP6, CHP1, CIB1, CISD2, CKAP5, CLASP2, CLCN7, CLN5, CLPB, CLTA, CLTC, CNN2, CNPY3, COG3, COG4, COG5,
COMMD3, COPB1, COPB2, COPE, COPG1, COPZ1, CPLX1, CPNE1, CPNE3, CSNK1A1, CSNK1D, CSNK2A2, CTNNB1, CTNND1, CTSA, CTTN, CUX1, DCTN2, DCTN3, DDOST, DGKK, DGKQ, DHX34, DIAPH1, DIDO1,
DNM1L, DNM2, DNMBP, DOCK1, DOCK5, DOCK6, DOP1B, DST, DTNBP1, DUSP3, DYNC1H1, DYNC1I2, DYNC1LI1, DYNC1LI2, DYNLL1, DYNLRB1, ECSIT, EFHC2, EGFR, EHD1, EHD4, EIF2B1, EIF2B2, EIF2B3, EIF2B4,
EIF2B5, EIF2D, ELAVL1, ELMO3, EPB41L2, EPB41L5, EPHA2, EPHB2, EPS8, EPS8L2, EPS8L3, ERBB3, ERBIN, ERGIC1, ERGIC2, ERGIC3, ERLIN1, ERLIN2, EXOC1, EXOC2, EXOC3, EXOC4, EXOC5, EXOC6, EXOC7,
EXPH5, FERMT1, FGD3, FGD4, FIG4, FLII, FLNB, FLOT1, FNBP1L, FRMPD3, GAA, GADD45GIP1, GALC, GAPVD1, GBA1, GBF1, GDI2, GIGYF2, GLYR1, GM2A, GNA11, GNAI1, GNAI2, GNAI3, GNAQ,
GNAS, GNB1, GOLGA7, GOLIM4, GOLPH3, GOLPH3L, GOLT1B, GOPC, GOSR1, GOSR2, GPRC5A, GRB2, GRIPAP1, GRTP1, GSK3B, GTPBP1, HAUS1, HAUS3, HAX1, HCFC1, HGS, HIP1, HIP1R, HLA-B, HLA-C,
HOOK1, HOOK2, HSPA1B, HTT, ILK, ILKAP, IPCEF1, IQGAP1, IQGAP2, IQGAP3, IRF9, IST1, ITPK1, JAK1, KHDRBS1, KIF11, KIF1A, KIF20B, KIF2A, KIF4A, KIF5B, KIFC1, KLC1, KLC2, KLC4,
KNTC1, KRT15, KRT18, KRT19, KRT20, LAMP1, LAMP2, LAMTOR3, LANCL1, LEMD3, LGMN, LGR5, LIN7C, LMO7, LNX1, LRBA, LRCH4, LRP10, LSG1, LYN, MAD2L1, MAP1S, MAP2K2, MAP2K3, MAP2K4,
MAPK1, MAPK13, MAPK14, MAPK3, MAPK7, MAPK8, MAPK8IP3, MAPKAPK2, MAPKAPK3, MAPRE1, MARK2, MBIP, MCM2, MOB1B, MON2, MOSPD2, MTOR, MVB12A, MVP, MYH1, MYH13, MYH15, MYH2, MYH3, MYH4,
MYH6, MYH7, MYH8, MYH9, MYO5A, MYO6, MYO7B, MYOF, NAAA, NAGLU, NAPA, NAPG, NCAPG, NCSTN, NDUFA10, NEDD1, NEK6, NEK9, NEU1, NF1, NF2, NIBAN2, NKIRAS2, NRAS, NRBP1,
NRF1, NSF, NSMCE3, NUDC, NUP50, OSBP, OSBPL10, OSBPL11, OSBPL3, OSBPL8, OXSR1, PACSIN2, PCM1, PCTP, PCYOX1, PDCD4, PDCD6, PDCD6IP, PDS5A, PDS5B, PDZD8, PGAM5, PHB1, PHB2, PHLDA2,
PHLDA3, PICK1, PIK3C2B, PIK3C3, PIK3R1, PIK3R4, PIN1, PITPNA, PITPNB, PITPNM1, PKN2, PLA2G4A, PLA2G4B, PLEC, PLEK2, PLEKHA1, PLEKHA2, PLEKHA5, PLEKHA7, PLEKHF2, PLEKHG3, PLEKHH1, PLIN3, PLS1, PMF1,
PPM1A, PPM1B, PPP1CA, PPP1CB, PPP1R7, PPP1R9B, PPP2CA, PPP2R1B, PPP2R2A, PPP4R3A, PPP5C, PPT1, PRAF2, PRKAA1, PRKAB1, PRKAG1, PRKAR2A, PRKCD, PRKDC, PSAP, PSEN1, PTK2, PTK2B, PTP4A1, PTPN1,
PTPN6, PTPN9, RAB10, RAB11A, RAB11B, RAB13, RAB14, RAB17, RAB18, RAB19, RAB1A, RAB1B, RAB20, RAB21, RAB23, RAB25, RAB2A, RAB33B, RAB35, RAB3GAP1, RAB3GAP2, RAB3IL1, RAB43, RAB5A, RAB5B,
RAB5C, RAB6A, RAB7A, RAB8A, RAB9A, RABAC1, RABEP1, RABL2A, RABL3, RABL6, RAC1, RACGAP1, RACK1, RALA, RALB, RAN, RANBP1, RANBP17, RANGAP1, RAP1A, RAP1GDS1, RAP2B, RAPGEF4, RASL11A, RB1,
RBX1, REPS1, RHEB, RHOA, RHOF, RHOG, RHOQ, RHOT1, RHOT2, RIC8A, RIF1, RIMS1, RIN1, RINT1, RMND1, ROCK1, RPS6KA1, RPS6KA3, RPS6KA4, RPS6KA5, RRAS, RRAS2, RSF1, RSU1, RTN3,
RUBCN, RUFY1, SACM1L, SAR1A, SCAMP1, SCAMP2, SCAMP3, SCAMP4, SCARB2, SCFD1, SCFD2, SCP2, SCYL1, SDF4, SEC22B, SEC23A, SEC31A, SEC61A1, SEC61B, SEC61G, SEL1L, SELENBP1, SEPTIN10, SEPTIN11, SEPTIN14,
SEPTIN2, SEPTIN7, SEPTIN8, SEPTIN9, SFT2D2, SFT2D3, SGK3, SH2D3A, SH3BP1, SH3GL2, SH3GLB1, SH3GLB2, SHB, SHD, SHMT2, SIGMAR1, SKP1, SLC25A33, SLC30A9, SMAD2, SMAD4, SMC1A, SMC2, SMC3, SMC4,
SNAP23, SNAP29, SNAPIN, SNF8, SNPH, SNTB2, SNX1, SNX12, SNX13, SNX14, SNX15, SNX17, SNX2, SNX27, SNX3, SNX4, SNX5, SNX6, SNX7, SNX8, SNX9, SPC25, SPECC1L, SPTBN1, STAG1,
STAM, STAMBPL1, STARD10, STARD5, STARD7, STAT1, STAT3, STAT5A, STAT5B, STAT6, STEAP3, STK38, STK39, STOML2, STX12, STX16, STX17, STX18, STX3, STX4, STX5, STX7, STXBP2, STXBP3, SUPT16H,
SWAP70, SYK, SYNE2, SYNJ2BP, TADA2A, TAGLN2, TAOK1, TAOK3, TAP1, TAP2, TBC1D1, TBC1D10B, TBC1D15, TBC1D17, TBC1D4, TBC1D9B, TEC, TELO2, TFRC, TGFBRAP1, TJP1, TJP2, TLN1, TLN2, TM9SF1,
TMED1, TMED10, TNFAIP8, TNK1, TOM1, TP53BP2, TPX2, TRAPPC3, TRAPPC4, TRAPPC5, TRIM24, TRIM28, TRRAP, TSC1, TSG101, TTC19, TTI1, TUBGCP2, TXLNA, TXLNG, UBC, UCHL3, UHRF1, UIMC1, ULK1,
ULK3, UNC93B1, URGCP, USE1, USH1C, USHBP1, USO1, USP8, USP9X, VAC14, VAMP3, VAMP7, VAMP8, VAPA, VAPB, VASP, VAV2, VIPAS39, VPS11, VPS16, VPS18, VPS25, VPS26A, VPS28, VPS29,
VPS33A, VPS33B, VPS35, VPS36, VPS37B, VPS39, VPS45, VPS4A, VPS4B, VPS51, VPS52, VRK1, VTA1, VTI1A, WASF2, WASH2P, WASHC1, WASHC2A, WASHC4, WASHC5, WASL, WDFY1, WDFY3, WLS, XPO4,
XPO7, XPOT, YIF1A, YKT6, ZFPL1, ZFYVE1, ZW10, ZWILCH, ZWINT

Link: http://www.ncbi.nlm.nih.gov/gene/149371
